HES1 human tf ARCHS4 coexpression
Homo sapiens, Enrichr library ARCHS4 TFs Coexp

Set type: genes whose expression correlates most with the named gene across public RNA-seq samples
Resource: http://amp.pharm.mssm.edu/archs4

Genes (299):
AAMDC, ABCC9, AC002984.2, AC073052.1, AC090958.1, AC104389.1, AC108925.1, AC136616.1, ADAMTS6, AGBL4, AGRP, AK6P1, AL354828.2, ALDH7A1, APCDD1, APOLD1, ARL6IP1P3, ARMC10, ATF3, ATP5F1E, ATP5MF, ATP5MJ, ATP5PD, B3GNT6, BAG3,
BEX3, BTBD6P1, BTBD7P1, BTG3, C15orf40, C1orf54, CACHD1, CAPN12, CCDC150, CCDC167, CCDC181, CCDC3, CCDC59, CCN1, CCN2, CCNB3P1, CDHR4, CDO1, CENPK, CETN2, CFAP107, CH17-260O16.1, CHCHD3, CKS2, CMB9-22P13.1,
CMC2, CNPY1, COL9A1, COMMD6, COX6B1, COX7C, COX8A, COXFA4, CSRP2, CTC-487M23.8, CYP39A1, DAD1, DAQB-143M3.10, DENND2B, DFFB, DIPK2A, DMRTA2, DNAAF19, DNAJB1, DNAJB4, DNALI1, DPCD, DYNLT2B, E2F3P2, EFCC1,
EFNB3, ELOB, EMC3-AS1, EN2, FABP7, FAM110D, FAM181B, FAM229B, FAU, FBXO6, FGF22, FGFR2, FMC1, FMO6P, FOXA2, FOXB1, FOXF2, FOXI3, FOXS1, FRMPD1, FZD3, GEMIN6, GPC5, GRM8, H4C3,
HCAR1, HEMK1, HEXIM1, HIGD1B, HMGN2P4, HSP90AA1, HSP90AA2P, HSPA1A, HSPE1, HSPH1, HTR2C, ID3, ID4, IFT20, IFT22, IFT56, IL18BP, ING1, INSC, KCNJ8, KIF18B, KIF9, KLF2P2, KLHDC8B, KRT8P42,
LGI1, LMX1A, LRRC36, LRRC9, LRRIQ1, LYPD1, MAP3K13, MGST3, MIR9-1HG, MLF1, MNS1, MORN2, MRPL33, MSANTD1, MSX1, MT-ATP8, MTATP8P1, MTATP8P2, MTCO3P12, MUSTN1, MYL6, NBEAL1, NBPF25P, NBPF9, NCBP3,
NCKAP5, NDUFA11, NDUFA13, NDUFA3, NDUFB1, NDUFB3, NDUFC1, NDUFS5, NDUFV3, NEK5, NFATC4, NKX6-1, NOTCH3, NPAS3, NR2F1, NRARP, NTN1, ODAPH, OPHN1, ORC6, OST4, OTX2, PCLAF, PDGFRL, PET100,
PFDN5, PLEKHA5, PLXDC1, PMCH, POLR2F, POM121L4P, PRLHR, PSPN, PTCH1, RBIS, RBX1, RFX3, RFX4, RGS16, RGS5, RHOB, RHOQP2, RIDA, RND1, RNF180, ROMO1, RP1-296G17.3, RP11-10G12.2, RP11-196G11.1, RP11-255B23.1,
RP11-320A16.1, RP11-333E13.2, RP11-39E3.4, RP11-411B6.6, RP11-497H16.8, RP11-528A10.1, RP11-574K11.31, RP11-613H2.2, RP11-92K2.2, RP3-407E4.4, RP4-613B23.5, RP4-775C13.1, RP5-994D16.11, RPL11, RPL13A, RPL15, RPL21, RPL23A, RPL30, RPL31, RPL34, RPL35A, RPL35AP19, RPL36, RPL37,
RPL37A, RPL39, RPL41, RPL6P2, RPL9, RPLP1, RPLP2, RPS14, RPS20, RPS27, RPS27L, RPS28, RPS29, RPS6KA5, RSPO2, SAPCD1, SCRG1, SELENOK, SEM1, SLC16A7, SLC4A1APP1, SLC51A, SLC6A16, SLIT2, SMIM26,
SNRPD2, SNRPG, SOD1, SOX2, SOX21, SOX9, SPA17, SPACA6, SPATS2L, SPC25, SPON1, SPRY1, SRP14, SULF1, SULT1C2, SULT1C4, TCEAL9, TCIM, TCTN1, TCTN2, TEX15, TLK2P1, TMA7, TMEM132C, TMEM192,
TMEM256, TMEM258, TMPOP1, TMSB15A, TMSB15B, TMSB4XP4, TNN, TPBG, TRPM3, TWIST1, UBA52, UBB, UBL5, UQCR10, UQCRQ, WFDC3, ZFAND2A, ZFP36L1, ZNF20, ZNF283, ZNF362, ZNF503, ZNF90P3, ZNRF3
